Transcription factor: Spi1 (Spi-1 proto-oncogene) (part 7 of 11)
Species: Mus musculus
Database: UniBind robust binding sites
Method: ChIP-seq peaks with a well-placed motif match, within 1000 bases of a transcription start site; from most of the collection's experiments

Genes with a site, most supported first, continued:
Vxn, Msc, ENSMUSG00000054493, Gm28237, Orc2, Gm15834, Ndufb3, Hycc2, Gm37760, ENSMUSG00000103821, Gm37285, ENSMUSG00000099552, Gm47791, Twist2, ENSMUSG00000099574, Zp3r, Nfasc, ENSMUSG00000102960, Creg1, Ifi203, Capn2, Gm48121, Katna1, ENSMUSG00000037535, ENSMUSG00000097012,
Gm48086, Gm47744, Aire, Adamtsl5, 4930463O16Rik, Tmtc2, Gm48875, Arhgef25, Gm12087, Med9, Med9os, Nlgn2, ENSMUSG00000084139, ENSMUSG00000094154, Slc13a5, ENSMUSG00000086951, ENSMUSG00000084224, Serpinf2, Rph3al, ENSMUSG00000080701, ENSMUSG00000111713, ENSMUSG00000083664, Chct1, ENSMUSG00000047988, Mrc2,
Ern1, Tmem94, Itgb4, Nploc4, Wdr35, Gm21989, ENSMUSG00000116627, ENSMUSG00000105215, Gpr33, Gm46328, Gm47690, Gm48177, Gm47766, ENSMUSG00000044062, Plekhd1, ENSMUSG00000091942, Asb2, Degs2, Ighv1-12, Ighv1-68, Or5t19-ps1, Gm19154, H4c6, ENSMUSG00000092093, Phf2,
ENSMUSG00000086889, F12, Slc30a5, Thrb, Chdh, ENSMUSG00000105548, Fitm1, Micu2, ENSMUSG00000097303, Gm19716, Gfra2, Lmo7, ENSMUSG00000075465, Gm49286, Gdnf, Cdh10, ENSMUSG00000084873, Gm24751, Lynx1, Ly6g6g, Gm49539, Mirlet7b, Mirlet7c-2, Wnt10b, Pla2g10,
Ntan1, ENSMUSG00000099314, ENSMUSG00000089207, Gm43388, Iglv3, Gm4521, Tprg1, Atp13a3, Gm15829, Gm10913, Csta3, Maats1os, Gm15713, Cd96, Usp25, Cldn14, Gm49959, Gm6686, 4930541O19Rik, Gm50312, ENSMUSG00000086485, Lhfpl5, Cyp4f17, Gm50336, Mir6972,
Crisp1, Ptk7, ENSMUSG00000091775, Usp49, Mdfi, Gm15556, Slc25a23, Gm46575, Dreh, Tmem232, Fam98a, Gm26682, 4921524L21Rik, ENSMUSG00000117652, ENSMUSG00000085172, Gm41724, Lox, Gm50361, Lipg, ENSMUSG00000117888, Gm50267, Kmt5b, Gstp1, Sac3d1, Batf2,
Rcor2, Dtx4, Gm50277, ENSMUSG00000118302, Htr7, Kif11, Gm6951, Fhip2a, ENSMUSG00000081889, Gm36988, Gm13332, Traf2, Col5a1, ENSMUSG00000085766, Gtf3c5, Ntmt1, Mir1954, Lhx6, Scn2a, Or4c10, ENSMUSG00000082845, Fbxo3, Sqor, Crls1, Gm14104,
Otor, Zfp1004, Necab3, ENSMUSG00000093040, Gdap1l1, Gm25878, Gm14237, Spo11, Kcnq2, Ghsr, Fxr1, Gm43077, Gm43667, Pcdh18, Gm43098, Gm43570, ENSMUSG00000103905, 1110032F04Rik, Gm3513, Gm42813, Mab21l2, Gm21960, Gm12490, ENSMUSG00000104973, AI504432,
Arsj, Gm24728, ENSMUSG00000105811, Lpar3, 2210414B05Rik, Reck, Gm12423, Tex10, ENSMUSG00000087614, D630039A03Rik, Ccdc171, Gm12607, 4930407G08Rik, Shisal2a, Gm25137, ENSMUSG00000054304, Clspn, Zbtb8a, Snhg12, Map3k6, Kdf1, ENSMUSG00000070667, Agrn, Pclo, Gm18830,
Fgl2, Lrrc17, ENSMUSG00000096832, Gm42798, Nsd2, Poln, Haus3, Smim20, Yipf7, Cenpc1, Albfm1, Gm43040, Fras1, ENSMUSG00000104684, Gm43302, Gbp6, Tbx3os1, Fam216a, Gpn3, Lrrc43, Gm49027, Vps37b, ENSMUSG00000106261, Abhd11os, Nyap1,
Sun1, Cftr, Fezf1, ENSMUSG00000106873, Wee2, Trbv12-1, Gm25910, Igkv14-126, Igkv19-93, Igkv12-44, Igkv5-37, Igkv6-32, Gm44321, B230319C09Rik, Noto, Podxl2, ENSMUSG00000099662, Gm26022, Lrrn1, Gm17482, Wnt5b, Ninj2, Hebp1, Zfp551, Mir1191,
Zfp14, Scgb1b1-ps, Kctd15, ENSMUSG00000108334, ENSMUSG00000062073, Dkkl1, Dbx1, ENSMUSG00000095292, ENSMUSG00000087834, Gm28744, Gm44694, Mir7-2, Gm44949, Gdpd4, Gm7027, Phox2a, Rrm1, Or52r1c, Gm45471, Coq7, Mettl9, ENSMUSG00000045928, Or13a27, ENSMUSG00000109056, Gm44516,
Gm15348, Gm45371, Sgcz, Fat1, Lsm4, Adgre5, Trir, Gm45909, Got2, ENSMUSG00000069925, Ecsit, Anln, Gm3331, Gm48127, Upk2, Gm48719, Rexo2, Mir34b, Trcg1, Kbtbd13, B230323A14Rik, Aldh1a2, ENSMUSG00000097211, Gm38297, Prss42,
Prss44, Suv39h1, Gm4988, n-R5s7, Gm14684, Cited1, Gm14858, Cox7b, Mir3112, Bhlhb9, Zcchc18, Capn6, ENSMUSG00000105967, Rragb, Txlng, ENSMUSG00000084689, Zap70, Gm28323, Marchf4, Resp18, 2810459M11Rik, Gm15372, ENSMUSG00000101535, Il19, Dstyk,
Myog, Rnpep, Gm5833, Gm29282, Mettl13, Mettl18, Firrm, Gm37469, Sh2d1b2, Stxbp5, Hbs1l, Gm18729, Lin28b, Gm20597, Edar, Ado, Slc16a9, Mier2, Misp, Arl1, Gm4925, Gm4792, ENSMUSG00000089146, ENSMUSG00000112354, E2f7,
Kcnmb4os1, ENSMUSG00000112184, Sfi1, Smtn, ENSMUSG00000065627, H2az2, 4930512M02Rik, Gm8098, Mpg, Nipal4, Havcr1, Or2v2, Zfp39, ENSMUSG00000086063, Llgl1, Pfas, Chd3, Gm12325, Rab34, Adap2, Slfn14, Ca4, Gm11489, Cbx1, Gm11614,
ENSMUSG00000065007, Zfp385c, Plekhh3, ENSMUSG00000085651, Galr2, Gm11770, Faap100, Gm48791, Odc1, Gm4263, Zfp277, Psma3, Kcnh5, Ylpm1, Prox2, Ift43, Gm48296, Gm36756, ENSMUSG00000095174, Serpina11, Gm47672, Gm15996, Gm37838, Ighv8-4, Akr1c18,
Eci2, Gm47123, Gm49230, Spata31d1c, Zfp738, Gm31219, Map1b, Gm26559, Kdg4, ENSMUSG00000114422, Gm3739, Gm16741, Gm7565, Gm35281, Nisch, Gm49309, Traj32, Prmt5, Gm18073, Amer2, Dmtn, Ccdc122, Lacc1, Akap11, Bora,
Mzt1, Prr30, Gm49240, Ctnnd2, Gm34150, Ankrd46, ENSMUSG00000115834, Klhl38, ENSMUSG00000115062, Ccn4, Cbx7, Septin3, ENSMUSG00000076395, Cyp2d10, ENSMUSG00000098722, Tafa5, 9430014N10Rik, H1f7, Dhh, ENSMUSG00000116250, Eif4b, Gm15539, Vasn, Gm15835, Rrn3,
Spag6l, Ess2, ENSMUSG00000116847, Bcl6, Gm37419, Gm32679, Cstdc6, Stfa2, Gm49734, Spice1, Nectin3, Robo2, Gart, Bace2, Afdn, Gm50269, Lemd2, Gm49793, ENSMUSG00000088406, Slc44a4, ENSMUSG00000090556, ENSMUSG00000118642, Tubb4a, Themis3, Epb41l3,
Clip4, Six3os1, ENSMUSG00000088480, Fzd8, Gm50035, Ttr, Gm16090, Ecscr, ENSMUSG00000117674, ENSMUSG00000118045, Gm50148, ENSMUSG00000118244, Gm30288, Gm50416, Cndp2, ENSMUSG00000117718, Peli3, Ctsw, Men1, Lgals12, ENSMUSG00000108947, Gm50101, Rbp4, Gm16244, Fam171a1,
ENSMUSG00000082871, Gm37730, Gm13314, Nebl, Nrarp, Egfl7, Qrfp, Cfap157, Gm43128, ENSMUSG00000082931, Mir5129, Gm13652, Gm13943, Or5m3b, ENSMUSG00000085976, Tcp11l1, Gm45346, 4930533B01Rik, Aqr, Ppip5k1, Bmp2, Kif16bos, Gm11454, 1700025C18Rik, Cpb1,
Gm37424, Rap2b, Gm37696, Vmn2r3, Gm37685, Gm38241, Cd5l, Ttc24, ENSMUSG00000078691, She, Mrpl9, Oaz3, Gja5, Gm43073, Chd1l, Gm43075, Gm17956, Gm43099, Gm17954, Gm30648, Gm5281, St6galnac3, Msh4, Btf3-ps8, ENSMUSG00000082367,
Ccl27a, Lexis1, ENSMUSG00000083985, Klf4, Gm12702, Prkaa2, Osbpl9, Mir6398, 5730409E04Rik, A3galt2, Rnf19b, Cnksr1, Pramel4, Aadacl4fm1, ENSMUSG00000078494, Casz1, Sdf4, Fam133b, Gm43017, Gm15730, Tomm7, Dpp6, 9530036O11Rik, ENSMUSG00000105519, Spmap2l,
ENSMUSG00000093082, ENSMUSG00000083700, Fgf5, Cfap251, Gm37415, Ccdc92, Zfp664, Stx1a, Coxfa4, Or9a4, Trbv23, ENSMUSG00000076479, Gimap7, Gm6786, Igkv4-58, 0610030E20Rik, Gm43981, Gm43985, 4930590J08Rik, Creld1, Cxcl12, Spsb2, Gm44149, Tmem190, ENSMUSG00000109594,
Gm29638, Zfp94, ENSMUSG00000108503, ENSMUSG00000108553, ENSMUSG00000086526, Snord32a, ENSMUSG00000065628, Mir5121, Gm45713, Flt3l, Kcnj14, Saal1, Slc17a6, ENSMUSG00000092856, Gm15888, Gm17984, Mkrn3, 4833412C05Rik, Gm44962, Agbl1, Mir9-3, Crebzf, P4ha3, Or51a42, ENSMUSG00000098399,
ENSMUSG00000109968, Gm44550, Thumpd1, Cog7, Gm44987, ENSMUSG00000108858, Or6b13, Irf7, ENSMUSG00000095600, Gm44960, Irs2, Gm37844, ENSMUSG00000110409, 1190028D05Rik, Wdr17, ENSMUSG00000082491, Nfix, ENSMUSG00000098439, ENSMUSG00000046413, Gm22223, Has3, Gm38318, Gm20686, Foxl1, Gm26784,
ENSMUSG00000065915, ENSMUSG00000094270, Gm26592, S1pr5, Gm48303, Cdkn2d, Gm48627, Gm48330, ENSMUSG00000087456, Gm26306, 1600029O15Rik, Neo1, Gm23344, ENSMUSG00000094411, ENSMUSG00000098589, Scg3, ENSMUSG00000093211, Htr1b, Gm47620, Gm23707, Tmed3, ENSMUSG00000101209, Cpne4, Gm37582, Rbm5,
Cspg5, Ltf, Acaa1a, 5830454E08Rik, Gm17157, Mir221, Mir222, Apln, Mbnl3, Gm14638, Opn1mw, Gm14841, Gm23958, Usp51, ENSMUSG00000103498, Xkr9, Smap1, Gm37151, Gm38336, Dnah7c, Nop58, Gm24788, Wnt6, 4933407L21Rik, Gm29336,
Gm28382, Chit1, Gm37632, Gm26224, Gm16587, Atp1b1, Cd247, Pogk, Gm37030, Pfdn2, Nit1, Gm26104, Gm37280, Hhipl2, Rab3gap2, Gm28289, Gm48068, Gje1, ENSMUSG00000097053, Gm18507, ENSMUSG00000110799, Pdss2, Bend3, ENSMUSG00000112175, Gm28447,
Slc19a1, Krtap10-4, Gm15122, Tcf3, Slc39a3, Platr7, Gm6729, Ndufa12, Gm47667, Gm48521, 4930525C09Rik, Dyrk2, Gm18730, Gm35696, Spryd4, Cnpy2, Gm26347, Urgcp, Gm11998, Ddc, ENSMUSG00000081820, Gm12118, Gm12162, Gdf9, Slc22a5,
Slc22a4, Fat2, Larp1, Srebf1, Dhrs7b, Kdm6b, Slc35g3, Pelp1, Tlcd3a, Gm11426, Fndc8, ENSMUSG00000099107, Lrrc3c, Wipf2, Jup, Ezh1, Vat1, ENSMUSG00000086078, Rgs9, Cbx2, Alyref, Anapc11, ENSMUSG00000093908, ENSMUSG00000113933, Foxa1,
Fkbp3, Gm7985, Gpr135, Six1, ENSMUSG00000112784, Mlh3, Gm8504, ENSMUSG00000113011, ENSMUSG00000098757, Gm47804, ENSMUSG00000064412, Serpina3f, Bcl11b, Mir345, Ighg2b, Ighv1-63, Cdca7l, Trgv5, ENSMUSG00000105715, ENSMUSG00000105874, Fam217a, Gm49350, Gm48581, Ror2, Golm1,
4930528D03Rik, Zfp1008, ENSMUSG00000095020, ENSMUSG00000085834, Gm32351, ENSMUSG00000059877, Gm48802, Ddx4, Gm2897, Dusp29, Bap1, Phf7, Gm24394, Lrit1, Gm49099, Ear6, Sall2, Mmp14, Pabpn1, Jph4, Irf9, Fam124a, Defb47, Neil2, Fzd3,
Pbk, Cysltr2, ENSMUSG00000087532, 1700047G03Rik, Col14a1, Mroh5, Scrib, Samm50, Ttll8, Arsa, Shank3, ENSMUSG00000116237, Gm41392, Gm49506, Asic1, Gm17349, ENSMUSG00000077443, Rarg, Gm49447, Sst, Rtp2, Nxpe3, ENSMUSG00000097768, Mx1, Gm26622,
Airn, Prss32, Gm50085, Pim1, Angptl4, Tmem151b, ENSMUSG00000089208, Treml1, Dync2li1, ENSMUSG00000098323, ENSMUSG00000099332, Gm29992, Gm50097, Gm50149, Hbegf, ENSMUSG00000092935, Gm49971, ENSMUSG00000118307, Mir378a, Afg3l2, 2210420H20Rik, Gm50356, Gm30889, Gm45871, Gm50432,
Bbs1, Saxo4, Oosp2, Tmc1, Dmrt2, 2610016A17Rik, Gm50147, ENSMUSG00000097740, Got1, Gm34636, Gm22005, Phyh, Il1rn, Fibcd1, Zbtb43, Gm13498, Tlk1, Chrna1os, Or8k22, Lrp4, ENSMUSG00000088497, Ell3, 4930583P06Rik, Gm23101, Gm22424,
Adra1d, Ndufaf5, Esf1, Rpl5-ps2, Gm20412, Snx21, Gm11467, Gm14305, ENSMUSG00000087550, Gm8797, Gm37421, Mtfr1, ENSMUSG00000080368, Gm38362, Gm43488, Fgf2, Afg2a, Nudt6, Cog6, Wwtr1, P2ry1, Gm37776, Mlf1, Trim59, Gm43348,
Mir7011, Mir1905, 1500004A13Rik, Npr1, Tdpoz2, Gm42957, Gm43134, Gm43149, Dclre1b, Ap4b1, Gm43064, Gnat2, Gm12525, Mybphl, Slc25a24, Gm19391, Dph5, A930005H10Rik, Abcd3, ENSMUSG00000106437, Gm42629, Mir1956, Col24a1, ENSMUSG00000105619, Tnni3k,
Gm37482, Bpnt2, 8430436N08Rik, Gm11822, ENSMUSG00000107859, Zfp292, Vcp, Gm12506, ENSMUSG00000073846, ENSMUSG00000089286, Jun, Dab1, Tmem61, Edn2, ENSMUSG00000089588, Gm12926, Gm12968, Myom3, Zfp992, Zfp982, Kif1b, Dnajc11, Phf13, Nol9, Cfap74,
Fndc10, B3galt6, Cyp51, Gm29254, Actr3b, Uchl1, Uchl1os, ENSMUSG00000089481, Gm25290, Prkg2, Hnrnpdl, ENSMUSG00000086302, Pxn, Hrk, Elfn1, Radil, Gm4870, 1700018F24Rik, 4930528H21Rik, Gm37883, Gm32222, Tmem209, Ssmem1, Trbv13-2, Sspo,
Fam221a, Gm18913, Igkv14-100, Igkv4-53, Dctn1, ENSMUSG00000098591, ENSMUSG00000099263, ENSMUSG00000088849, Gm44193, Ghrl, Foxj2, Gm26826, Fkbp4, Gm10069, Rerg, Pde3a, Gm15687, Gm44164, Mir295, Mir294, Mir293, Nlrp12, Il11, ENSMUSG00000108523, ENSMUSG00000109017,
Zfp260, Scgb1b27, Nomo1, Hapln3, Gm32850, Mir6394, Thrsp, ENSMUSG00000098945, Or2ag2, Or5p1, Snora3, ENSMUSG00000110207, Ccp110, ENSMUSG00000109036, Otoa, ENSMUSG00000108551, Mir7058, Prss8, Ifitm3, Pnpla6, 1810012K16Rik, ENSMUSG00000110345, Dlc1, Neil3, Zfp961,
Smarca5, ENSMUSG00000089213, Gm45316, Gm45504, ENSMUSG00000110138, Irx3, Mt3, Gm31518, Terb1, B3gnt9, Thap11, Pdf, Nqo1, Tmem231, Atmin, Jph3, Gm10612, ENSMUSG00000088710, Keap1, ENSMUSG00000103259, Cdon, Gm27219, ENSMUSG00000086360, Man2c1, Man2c1os,
ENSMUSG00000103486, ENSMUSG00000104273, Lysmd2, Snhg5, Gm29608, Adamts7, Dusp7, Gm37974, Uqcrc1, Gm33460, Ftsj1, ENSMUSG00000083439, Gm8501, Fundc2, ENSMUSG00000081463, Phf8, Gm15161, ENSMUSG00000099796, Gm18828, Gm43213, 4930594C11Rik, Gm11590, Pard3bos2, Bard1, ENSMUSG00000110712,
Gm29185, Gm28884, Gm21972, Prelp, ENSMUSG00000104509, Brinp3, Gm29514, Axdnd1, Pappa2, Ackr1, ENSMUSG00000102603, Rgs7, Gm38300, ENSMUSG00000102922, Cdc42bpa, Gm36961, 4930488B22Rik, Mark1, Gm2061, Gm38155, Zc2hc1b, ENSMUSG00000044268, Gm15939, Hs3st5, 4930591E09Rik,
Ccdc138, ENSMUSG00000098653, Dnajb12, Mir6906, A930033H14Rik, Dip2a, Slx9, Gm48495, Smim44, Nfic, Gna11, Hcfc2, Bltp3b, 1700020G17Rik, Mdm2, ENSMUSG00000112470, Grip1, Gm47024, ENSMUSG00000112716, Avpr1a, ENSMUSG00000083838, Ube2d-ps, ENSMUSG00000103828, Cep68, Gm23582,
ENSMUSG00000055010, Npm1, ENSMUSG00000064577, Mir146, Ube2b, Gm12204, Gpx3, Or2t29, Ncor1, Gm12285, ENSMUSG00000082256, Mir195a, Mir497b, Mir497, Septin4, ENSMUSG00000099133, ENSMUSG00000078706, Krt17, Eif1, ENSMUSG00000085594, Gm11714, Hid1, Sphkos, Prcd, Engase,
Fn3k, ENSMUSG00000112694, Pdia6, Gm48315, Cdhr3, Nova1, Gm19047, Gm2912, Rps29, ENSMUSG00000099021, ENSMUSG00000105788, ENSMUSG00000106279, Flvcr2, Erg28, ENSMUSG00000079359, Gm27528, Gm38123, ENSMUSG00000094164, ENSMUSG00000104422, Gm44782, Akr1c20, Gm18362, Trgj3, Trgv2, Trgc4,
ENSMUSG00000113440, Hfe, Mir6368, 2610307P16Rik, Fars2, Lyrm4, Gm47675, Ssr1, Bmp6, Gm6200, Cap2, ENSMUSG00000114752, Prr7, Naa35, ENSMUSG00000114522, Tmem174, ENSMUSG00000114414, Gm47533, Gm47849, Rps3a3, Gzmk, ENSMUSG00000114659, Gm3558, Gm48859, Ngly1,
Gm2237, Rtraf, Gm37590, Gm46443, ENSMUSG00000114553, Sfmbt1, Stab1, Gprin2, Gm49111, Gm49183, Or11g1, Ear-ps5, Trav6-7-dv9, Efs, Cpne6, ENSMUSG00000114948, ENSMUSG00000114621, Stc1, ENSMUSG00000114833, Chmp7, Siah3, ENSMUSG00000115625, Gm19098, Gm49049, Diaph3,
Uggt2, Gm16835, Pcca, Gm15632, Pdzd2, ENSMUSG00000115012, Gm49097, Gm26684, Gm36677, D030024E09Rik, ENSMUSG00000095812, Gm29126, Mir6953, Foxred2, Il2rb, Cbx6, Npcd, Dnajb7, Arfgap3, Celsr1, Or8s8, Sec14l5, Mettl22, Txnrd2, BC106179,
Gm49695, Pigz, Cstdc4, Stfa1, Cstdc5, Gm15845, ENSMUSG00000095033, Sidt1, Gm26019, Gm22163, ENSMUSG00000093988, ENSMUSG00000055972, Hmgn1, ENSMUSG00000098164, Pkd1, Baiap3, Axin1, Hba-ps4, Gm49801, Rab44, Akap8l, Gm20463, Atf6b, C4b, Cyp21a1,
Sapcd1, Gm16279, ENSMUSG00000092457, ENSMUSG00000092408, Gm25008, Gm49947, Gm49925, Ndc80, Ehd3, Gm26749, Gm49969, Gm6291, Dtna, Dnd1, Gm43425, Gm4839, Snx24, Fbn2, Bvht, Lman1, Gm50126, ENSMUSG00000098165, Ctdp1, Ccs, Ccdc87,
Gm54420, B4gat1, Gm50388, Tmem151a, ENSMUSG00000051133, Kcnk4, Gm5511, Gm16274, Or5b112, Or5b113, Gm37997, Dmrt1, Gm9042, Hif1an, Cnnm2, Gm38348, Gm6587, Gad2, Fam163b, ENSMUSG00000084143, BC005624, ENSMUSG00000081841, Gm43760, Mrrf, Rbm18,
Lrp1b, ENSMUSG00000087701, Gm13627, Ube2l6, Cnot12, Agbl2, Ltk, Sptbn5, Cep152, ENSMUSG00000087015, Dnaaf9, Ism1, ENSMUSG00000085071, ENSMUSG00000082412, Dtd1, Gm14128, Xkr7, Cep250, ENSMUSG00000088637, Spint5, Cyp24a1, Pfdn4, ENSMUSG00000064422, ENSMUSG00000081657, Mir124-2hg,
Exosc9, Gm43822, 4930594O21Rik, Gm16114, ENSMUSG00000104241, ENSMUSG00000102808, C130075A20Rik, 4930402C01Rik, Mir7010, Lrat, Rbm46os, Ntrk1, Ilf2, ENSMUSG00000097539, Wars2, Vangl1, ENSMUSG00000089916, Alx3, ENSMUSG00000105959, Syde2, Erich3, Virma, Rragd, Stoml2, Slc25a51,
ENSMUSG00000085020, Epb41l4b, Mup3, Mup21, Wdr31, Ifna13, Gm12602, Cimap2, Slc5a9, Gm12898, Rimkla, Hivep3, ENSMUSG00000086087, Ago1, Zmym1, Hcrtr1, Gm13215, 1700037C06Rik, Gm13001, Spata21, Gm13062, Mir7021, ENSMUSG00000081792, Exosc10, Mir7023,
Mmel1, Vwa1, Rbm33, ENSMUSG00000101678, Gm40318, Gm43456, Adgra3, Gm42460, Gm43840, Kctd8, ENSMUSG00000093129, Gm25768, Gm42803, Hmgn2-ps1, ENSMUSG00000107337, Gm17092, Gm15792, ENSMUSG00000098395, Tmem119, Trpv4, Gcn1, Gm10064, Gm43411, 4932422M17Rik, Sfswap,
ENSMUSG00000104873, ENSMUSG00000106800, ENSMUSG00000106058, Actl6b, Gm43625, Gm43450, Pds5b, Gm43196, Asns, Gm43924, ENSMUSG00000098874, Gm43501, Lrrc4, Mest, Clec2l, Dennd2a, Gm38306, Fam131b, Arhgef5, Malsu1, Snca, Igkv8-16, Tgfa, ENSMUSG00000093162, Snrnp27,
Efcc1, Gm44210, ENSMUSG00000107561, ENSMUSG00000093999, Arl6ip5, Mir7661, Ogg1, Gm15492, Gm16199, ENSMUSG00000108096, Clec4b2, Nop2, Klra5, ENSMUSG00000107464, Gprc5a, Mansc4, Vmn2r-ps53, ENSMUSG00000109984, Ceacam9, Meiosin, Fosb, Ppp1r37, Gm15465, ENSMUSG00000091233, Nudt19,
Spib, Gm45437, Mrgpra9, Entrep2, Mir7057, Gm44948, ENSMUSG00000109021, Mctp2, Gm44737, 4930533N22Rik, Gm45169, Vps33b, Stard5, Gm16638, Grm5, Gm45223, Nars2, Ints4, Gm45548, Or51ah3, Zfp143, Acsm2, Gm44876, ENSMUSG00000108437, ENSMUSG00000097595,
Foxi2, Gm45613, Utf1, Syce1, Scgb1c1, C330022C24Rik, Gm14376, Spaca7b, ENSMUSG00000109582, Atp11a, ENSMUSG00000091443, ENSMUSG00000083557, Rps12-ps24, Gm35520, Pdlim3, Cenpu, ENSMUSG00000064508, ENSMUSG00000100706, Ddx60, Gm45418, ENSMUSG00000110052, ENSMUSG00000110603, Calr, Mmp2, Ccdc102a,
Dpep2nb, ENSMUSG00000092671, 6430548M08Rik, ENSMUSG00000080549, ENSMUSG00000088416, Chmp1a, Spata33, Mmp1a, ENSMUSG00000097439, Gm47873, Gm47772, Jam3, Pknox2, Or8g25-ps1, Nectin1, Cenatac, Scn4b, Mir7087, Gm4894, Cryab, Gm5121, 9230112J17Rik, Coro2b, ENSMUSG00000095892, Mtfmt,
Gm47270, Aph1b, Foxb1, Gm47233, Gm7863, Tinag, ENSMUSG00000098370, Senp6, Gm29164, C78334, Gm1123, Wdr6, Gm38163, Gm43127, ENSMUSG00000052724, Abhd5, Gpkow, ENSMUSG00000082757, Rbmx2, Enox2, Phf6, Dkc1, ENSMUSG00000081418, ENSMUSG00000098104, ENSMUSG00000085507,
Phf3, Ptp4a1, Rfx8, Il18r1, ENSMUSG00000097063, Gulp1, Dnah7a, Gm36955, Crygd, Gm28845, Gm25832, Gm29113, Apol7d, Acsl3, Irs1, Psmd1, Ugt1a9, Gm28867, ENSMUSG00000083582, Gm16081, Lemd1, Lax1, Fam20b, Ralgps2, ENSMUSG00000101905,
Astn1, Gm37529, Gm37638, Gm31925, ENSMUSG00000103242, ENSMUSG00000103400, Fcer1a, Sertad4, Mir5104, Perp, ENSMUSG00000111006, Gm33728, Gm15271, Ccn2, Gm48045, Frk, ENSMUSG00000098642, Gm47023, ENSMUSG00000112766, Dnajc12, Gm7530, Gm7594, Cdk1, Gm5134, Snord37,
Gm47561, Aldh1l2, ENSMUSG00000111514, Prdm4, Syn3, Rmst, Gm48507, LOC118567817, Gm15664, Srgap1, Gm31793, ENSMUSG00000084231, Gm11978, Gm12009, ENSMUSG00000083895, Ccdc85a, Gm12108, Itk, Psme2b, Gm12195, Zfp354c, Gm12246, Shmt1, ENSMUSG00000086677, Shbg,
Dvl2, Acadvl, Gm21988, Rnasek, Eno3, Or1d2, Glod4, Mrm3, Trarg1, Pipox, Dhrs13, Slc46a1, Tmem132e, Lig3, ENSMUSG00000084666, ENSMUSG00000080791, Ttll6, Tcap, Grb7, ENSMUSG00000086163, ENSMUSG00000087265, Stat3, Coa3, Cntd1, Rprml,
LOC115487808, Gm11693, Gm11774, Gm6867, Mycn, 9030624G23Rik, Grhl1, Lsmem1, Scfd1, ENSMUSG00000096206, Srp54c, Gm2446, Gm47869, Frmd6, ENSMUSG00000113900, Gm48656, 1700052I22Rik, Acot5, 3300002A11Rik, Serpina3c, Bdkrb2, 1700013N06Rik, Meg3, Ighd2-3, ENSMUSG00000094694,
Zfp386, ENSMUSG00000095414, H2ac10, ENSMUSG00000105109, H3c8, Tpi-rs8, Gm11351, Gm22126, Gm48756, Gm47041, ENSMUSG00000085759, Ptpdc1, ENSMUSG00000113037, Gm48051, Nfil3, Pcbd2, 1700066J03Rik, Gm46419, Gm47586, Gm16134, Zfp455, Gm18990, Gm48580, Gm31452, Gm48876,
Cspg4b, Gm47912, ENSMUSG00000114785, Mapk8, ENSMUSG00000115275, Gm49303, Or11j4, Tep1, Gm26782, Trav6d-3, Trav8d-2, Trav6-3, Trav12-4, Carmil3, Tnfrsf19, Ccdc25, Gm49199, Gm48995, Klf5, ENSMUSG00000053821, Abcc4, ENSMUSG00000115196, Wdr70, ENSMUSG00000092919, Cdh18,
Marchf11, Mir7117, Gm49088, Nipal2, Kcns2, ENSMUSG00000115837, Snx31, Gm49262, Zfpm2, Khdrbs3, Gfus, ENSMUSG00000095245, Kdelr3, ENSMUSG00000115962, Gm49435, ENSMUSG00000081925, ENSMUSG00000089680, Alg10, Mir7648, Yaf2, Gm49442, 1110013H19Rik, Sp7, Hoxc10, Glycam1,
Trap1, Crebbp, Nmral1, Ppl, Shisa9, Crkl, Gm49744, Gm4462, Gm49565, Gm30505, AU015336, ENSMUSG00000096342, ENSMUSG00000116816, Ccdc80, Cd200l1, BC016579, Abhd10, 6430553K19Rik, Tmem45a, Gm15839, Mrpl39, Sod1, Gm49710, Chaf1b, Ripply3,
Gm49792, ENSMUSG00000104466, Gm16574, Gm50066, Gm50007, ENSMUSG00000088703, Zfp563, Mir6975, Dhx16, Tnfrsf21, Gm20596, Pp2d1, St6gal2, Acsbg2, Acsbg3, Gm9284, Gm49930, Gm49931, Galnt14, Gm4948, Gm50029, Fshr, ENSMUSG00000093716, Greb1l, Ss18,
Dsc2, Sap130, Pcdhgb4, Cdo1, Slc12a2, Slc6a7, Gm50104, Gm50338, Smad4, Pstpip2, Gm7662, Pola2, Gm54798, Fads3, Or5b97, Cemip2, Gm50134, Gm38345, Slc35g1, Gm50337, Gm9276, Rpp38, ENSMUSG00000086430, Proser2, A230108P19Rik,
ENSMUSG00000081851, Commd3, Bmyc, Dnlz, Crat, Ptges, Aif1l, Morn5, Gm13474, Arl5a, A430018G15Rik, Scn3a, ENSMUSG00000081257, Itga6, Gm13746, Lnpk, Prg2, Or5ak4, Or5ak21-ps1, Gm13720, Or5t9, Or4c109, Or4c119, Or4x12, Gm17076,
ENSMUSG00000082820, ENSMUSG00000082379, Emc7, Gm29232, Ankrd63, Spata5l1, Myef2, Fahd2a, Gm22245, Snap25, Btbd3, Pxmp4, Gm14172, ENSMUSG00000078955, Gm22936, Slpi, Gm22704, ENSMUSG00000080415, ENSMUSG00000087382, Phactr3, Lime1, Mir124a-2, Gm6558, Smim43, Ccna2,
ENSMUSG00000054779, Gm7815, Slc25a31, ENSMUSG00000103718, Gm17641, Nes, Naxe, ENSMUSG00000103574, Lce1h, Gm43768, Prpf3, Gm26594, Spag17, Tspan2, Gm24223, Gm27244, Gm43751, Gm43379, Gm43724, Gbp2b, Gipc2, ENSMUSG00000097293, Rpl29-ps1, ENSMUSG00000086052, Gm11810,
Srsf12, Tmem215, Cavin4, Nipsnap3a, Gm12515, Pakap, Adamtsl1, Ifna1, ENSMUSG00000073789, Ttc22, Czib, Podn, Best4-ps, ENSMUSG00000085203, Ppt1, Gm12958, Zfp593os, Ldlrap1, Gm13032, ENSMUSG00000048406, Mfn2, Ciroz, ENSMUSG00000085097, Gpr153, Trp73,
Slc35e2, ENSMUSG00000093279, Cacna2d1, Gm43722, Gm26647, Fbxl5, Gm43182, Gm16014, Arap2, ENSMUSG00000106768, ENSMUSG00000106925, Sgcb, Gm43799, Ppat, Paics, Npffr2, Cxcl1, Shroom3, Mir1961, ENSMUSG00000105808, ENSMUSG00000099235, Tbx5, Drc10, Tpcn1, Naa25,
Psmd9, Fzd9, Gm15721, ENSMUSG00000106733, ENSMUSG00000094367, ENSMUSG00000065030, Gm29591, ENSMUSG00000081196, ENSMUSG00000081991, Mgam, Trbv13-3, Hoxa4, Aqp1, Grid2, ENSMUSG00000108242, Tnip3, ENSMUSG00000088832, Gm25260, Igkv11-114, Igkv1-108, Igkv4-51, Igkv12-46, ENSMUSG00000106080, Igkv6-17, Gm44110,
Gm4874, Vax2, ENSMUSG00000098848, Hmces, Gm26636, Gm44203, Plxna1, Iqsec1, Gm45218, Prickle2, 4930587E11Rik, Gm44033, Rho, Zfand4, Zfp248, Gdf3, Gm44056, Clec12b, Abcc9, Sult6b2, Gm15720, Smco2, Syt5, Gm3836, Vmn1r-ps59,
Slc8a2, Gm44651, Kcnn4, Grik5, Zfp74, Syne4, E130208F15Rik, Atp4a, Lsm14a, ENSMUSG00000108732, Gm44836, Izumo1, Kdelr1, Gm45628, ENSMUSG00000101780, Gm29563, Gm45041, Gm2788, Gm44559, Gm44815, Hdgfl3, 2610206C17Rik, Rab38, Tmem126a, Gm44907,
Gm45201, Gm25860, Gm8309, Capn5, ENSMUSG00000093388, Trpc2, Or51i1, ENSMUSG00000073867, ENSMUSG00000053081, Usp31, Zfp771, ENSMUSG00000093125, Gm25370, Mir1968, 2610005L07Rik, Gm20797, Defb33, ENSMUSG00000088736, Letm2, ENSMUSG00000043794, Gm8268, Mfhas1, Slc25a4, Gm32568, Hapln4,
Bst2, ENSMUSG00000084610, Gm18924, Gm45872, Ucp1, Yju2b, 4933402J07Rik, Gm45497, Bbs2, Gm45854, Slc9a5, ENSMUSG00000080021, Nrn1l, Tle7, Fcsk, Mphosph6, ENSMUSG00000074065, Zcchc14, ENSMUSG00000074052, Slc35f3, Birc2, Vstm5, Gm48337, Barx2, Pate1,
Tmem218, Gm47449, ENSMUSG00000111573, Mpzl2, Sik3, Zbtb16, Gm39336, Hspb2, Ulk3, ENSMUSG00000087239, Gm27220, Gm27159, Gm47604, ENSMUSG00000103710, ENSMUSG00000094179, Mir7243, Wdr82, Actl11, Camkv, Qrich1, Gm24259, ENSMUSG00000095467, ENSMUSG00000097240, Myrip, Gm39460,
Tmem42, Gm9856, Gm49323, Rp2, Araf, Snora69, ENSMUSG00000084284, Slc16a2, Mir672, Sat1, Frmpd4, Sox17, Defb18, Mir206, Lincmd1, Gm16329, Gm24901, Gm29228, Gm28418, Cnga3, Gm5268, Gm28177, Gm18829, Gm28449, Gm28818,
Vil1, Wnt10a, Dnajb2, Gigyf2, Gm37036, Gm28536, Ing5, Pdcd1, Gm24553, Plekha6, Chi3l1, Gm4204, Igfn1, Gm29516, 1600012P17Rik, Gm37634, Ahctf1, ENSMUSG00000073486, Lbr, Slc30a10, Gm38188, Gm37691, Gm15568, Gm20655, ENSMUSG00000111227,
Tpd52l1, Tube1, Fam229b, ENSMUSG00000090708, ENSMUSG00000111377, Gm47392, ENSMUSG00000098409, ENSMUSG00000112878, Sh3rf3, ENSMUSG00000055958, Supv3l1, 4930507D05Rik, Kifbp, ENSMUSG00000105203, Gm6362, Gm40692, 1700009J07Rik, Cfd, Cbarp, Tcp11l2, Gm47725, ENSMUSG00000055108, Gm25587, Or6c208, Dusp18,
Gm11956, Hormad2, Gm12065, Gm12665, Gm12110, Tcf7, Aff4, P4ha2, Gm24582, Gemin5, Gm5038, Or2ab1, ENSMUSG00000081578, ENSMUSG00000082032, C78197, Or3a15-ps1, Dhrs13os, Proca1, ENSMUSG00000085115, Gm38577, Gm48462, Slfn4, ENSMUSG00000084796, Nog, Cox11,
Ankrd40cl, Igf2bp1, Gm29202, Cisd3, Gm25106, Gjd3, Hrob, Gjc1, Eftud2, Dnaaf19, Marchf10, Gm11674, ENSMUSG00000098792, Tex19.1, Hs1bp3, Rad51ap2, Gm47821, Gm24208, Mir6387, Gm48693, ENSMUSG00000114129, Gm49700, 1700030C10Rik, Gm47948, Gm17056,
Lrrn3, ENSMUSG00000112795, Akap6, Slc25a21, ENSMUSG00000098820, Gm527, Prpf39, Gm48847, ENSMUSG00000073000, ENSMUSG00000113927, Gm25801, Gm20701, Golga5, Serpina3h, Gm16085, Setd3, ENSMUSG00000113306, Mir433, Mir431, Gm40578, Cep170b, Ighv14-4, ENSMUSG00000102301, ENSMUSG00000096150, Gm48620,
Gm47695, 1700016G22Rik, Gm48682, H4c17, ENSMUSG00000105256, Vmn1r-ps135, Btn2a2, H4c1, Slc17a2, Gm11352, Serpinb1b, Gm47730, Gm26688, ENSMUSG00000062282, Iars1, Shc3, Auh, Slc28a3, Gm40968, ENSMUSG00000114452, Zfp459, ENSMUSG00000113121, Gm48593, ENSMUSG00000113790, 8030423J24Rik,
Mrpl36, Tppp, Gm15912, Slf1, 2210408I21Rik, Hapln1, Tmem171, Elovl7, Hspb3, Hmgcs1, ENSMUSG00000072723, Gm26661, Pxk, Ptprg, ENSMUSG00000114765, Gm47782, Wnt5a, Gm49202, Sh2d4b, ENSMUSG00000115209, Atg14, ENSMUSG00000115398, Gm49204, Trav7-1, Trav13d-4,
Trav5-4, Gm17772, Gm17428, Atp12a, Zmym2, Zdhhc20, ENSMUSG00000114642, Trim13, Mir124a-1hg, Kctd9, Cdca2, Nefl, Lgi3, Itm2b, Gm48959, Pcdh9, ENSMUSG00000085133, Gm49301, ENSMUSG00000089639, Gm49214, ENSMUSG00000092230, ENSMUSG00000115537, Gm49312, Mtss1, Gm18930,
Ly6k, Gm17271, Tmprss6, Sox10, Dnal4, Wnt7b, Lncppara, Gtse1, Mapk11, Slc2a13, ENSMUSG00000086160, Pdzrn4, Tmem117, ENSMUSG00000095638, Gm49478, Fmnl3, Gpd1, Krt78, Gm49549, Cpped1, Gm49538, Fgd4, ENSMUSG00000087556, Gm49588, Iglj3,
Iglc3, Iglj3p, Gm49598, Gm49624, Trp63, Atp13a4, ENSMUSG00000095791, Lmln, Gm23518, 1600019K03Rik, Gm49730, Gm9061, Mis18a, Paxbp1, 4931406G06Rik, Gm10785, Gm24867, Gm23352, Phf10, Vmn1r-ps149, Gm49954, Cldn9, Flywch2, Mdga1, Gm22327,
Gm50018, Gm38099, Wiz, Brd2, Lta, Mir6974, Gm52987, Muc21, Gm8810, ENSMUSG00000084750, Or2h15, Shd, Mir6977, Atl2, Map4k3, ENSMUSG00000054957, ENSMUSG00000095035, C330024C12Rik, Lyzl1, ENSMUSG00000086287, Gm49980, ENSMUSG00000088059, Mir1949, Gm50405, Dpysl3,
Gm25785, Cep192, 4930549G23Rik, Cxxc1, Ark2c, A330094K24Rik, Cd248, Rfk, Rorb, Gm50305, Kank1, Cnnm1, Gm47936, ENSMUSG00000094400, Smc3, ENSMUSG00000043623, Fam204a, ENSMUSG00000081139, ENSMUSG00000083453, Nxph2, Cimip2a, Entpd2, Ptgds, Notch1, Dipk1b,
Mrps2, Sh3glb2, Ier5l, Hmcn2, Garnl3, ENSMUSG00000083745, Strbp, Gm13508, Rif1, ENSMUSG00000086129, ENSMUSG00000083018, Dlx1as, ENSMUSG00000065237, Or8u8, Or4c15b, Or4c10b, Or4x11, Depdc7, Gm14978, Trim69, ENSMUSG00000089264, Ttl, ENSMUSG00000087151, Chgb, Sel1l2,
Gm11743, Spag4, Cimip1, ENSMUSG00000084795, Lama5, Helz2, Stmn3, Zbtb10, Fabp9, Gm37389, ENSMUSG00000103912, Cyp7b1, Gm37123, Gm5148, ENSMUSG00000105359, Mgarp, Gm23675, Ccdc169, Il12a, Npy2r, Glt28d2, Gm37240, Gm37855, Gm24608, Mir7669,
Chtop, Gm37430, Them4, Gm128, Ca14, Gm42743, Gm20628, H2bc18, ENSMUSG00000095701, Gm42678, Mir669n, Gm42893, Cnn3, Gm43193, Ddit4l, Gm43447, ENSMUSG00000048652, Gm37689, Ca8, Gm23423, Spaca1, ENSMUSG00000088338, Gm25637, Gm12406, ENSMUSG00000084274,
Aldh1b1, Alad, Aknaos, Ptprd, Sh3gl2, Gm12640, ENSMUSG00000076294, Gm57839, Bsnd, Gm23230, Gm12866, P3h1, Maneal, ENSMUSG00000087470, Ptpru, Gm12992, Dnajc8, Gpr3, ENSMUSG00000093031, Slc30a2, ENSMUSG00000028590, Srm, Gm25880, Smim1, Ski
